# PTK2B (protein tyrosine kinase 2 beta)

Organism: Homo sapiens
Source: KEA3, Cheng.PPI library
Content: binding partners compiled by Cheng and colleagues

Interacting proteins (66):
CRK PTPN6 SNCA LYN ITGB2 SYK FGFR2 PITPNM1 GNA13 TGFB1I1 DLGAP3 ASAP2 ERBB3 ASAP1 RASA1 JAK1 EWSR1 STAT3 PIK3R1 FLT1 ITGB3 MCAM ARHGAP5 NEDD9 PITPNM2
SHC1 SLC2A1 CCR5 DLG3 JAK2 EGFR SORBS2 PDCD6IP PRKCD PDPK1 SH2D3C IL7R KCNA2 VAV1 RHOU BCAR1 PTK2 TLN1 EFS LPXN SRC ZAP70 STAP1 JAK3 RB1CC1
LCK FGFR3 FYN PXN DLG4 ARHGAP21 NPHP1 CBL ERBB2 GRB2 PTPN12 MAP3K4 PTPN11 MATK PITPNM3 GSN
